Positive Regulation of Nitric Oxide Biosynthetic Process (GO:0045429)
Homo sapiens, Enrichr library GO Biological Process 2026

Set type: genes annotated to a Gene Ontology biological process
Resource: http://www.geneontology.org/

Genes (30):
AGXT2, AKT1, APOE, APP, ASL, ASS1, CD36, CLEC7A, CLU, DDAH1, DDAH2, EDN1, ESR1, HBB, HSP90AA1, HSP90AB1, IFNG, IL1B, INSR, KLF2, KLF4, NFATC3, P2RX4, PIK3CB, PKD2,
PTGS2, SMAD3, TLR4, TLR6, TNF
